# succinyl-CoA:3-oxo-acid CoA-transferase activity (GO:0008260)

Organism: Homo sapiens
Source: miEAA, GO Annotations indirect mature

microRNAs (4):
hsa-miR-155-5p, hsa-miR-1-3p, hsa-miR-26b-5p, hsa-miR-100-5p
